# NR2E1 (nuclear receptor subfamily 2 group E member 1)

Organism: Homo sapiens
Source: ChEA3 tissue library, endocrine glands
Content: genes co-expressed with the factor in samples of this tissue

Co-expressed genes (300):
RP11-465I4.3, RPL12P7, AC005077.7, AC005740.3, NPHS2, C1orf146, PLPPR4, ATP8B5P, HCN1, PRR7, RPL12P26, EIF4BP2, RPL31P50, RP11-603K19.1, NCF4, RPP21, NPM3, RP11-510I6.2, MALRD1, DDX50P1, CLSPN, PLPPR2, ING2, PLAC9, FAR2P3,
ADAM3A, NAGK, TECRP1, FAM27E3, ISLR2, CFAP206, RPL7P9, GSG1, CDYL, UGT1A1, GALNTL5, TRIM39, FAM86DP, BST1, KHDC1, CEP112, FANCC, CCL15, HEATR5B, RP11-646D13.1, NALCN, PDSS2, SLC8B1, CIBAR1P2, SLIRP-OT1,
GCSH, ZC3H12D, FBXW12, GCSHP5, ZNF260, ACOXL, EIF3EP2, GPATCH11, INPP5E, MNS1, CATSPERB, CIART, AJUBA, MS4A7, KIAA1210, SPATA32, SLC9A4, MICB, CD27, LZTS2, PCDHGA5, SLC68A1, PARPBP, TENT4B, RPL10P3,
BRD4, WFDC8, BCORP1, TMEM119, RPL12P1, STOML1, C12orf43, PLA2G4E, NR1I3, RP11-77I22.4, AC013262.1, ACSM2B, NOL9, IGFLR1, FARSB, RP11-805L22.2, GS1-184P14.2, ANKS3, RPL34P31, RPH3A, FAM227B, APBA2, TNNT2, RP11-169L17.3, PARP11,
RNF121, TTLL9, PFAS, TJP1, KLHDC8B, ZNF880, AC007679.1, ARFRP1, THAP9, MIDEAS, ZNF157, STRN, PAEP, TRMT2B, HAX1, SLC36A3, GNG7, SFXN1, AGMO, CMBL, TECR, HSD17B7, AARS2, ZNF8, KLF8,
CDH7, RP11-621K7.1, POLR1D, ITGAD, LHX9, KCNAB3, SLC35F1, AC009237.8, BRIP1, GPR82, NTAN1, AACS, PPIAP11, RHOXF2, DTD2, DNAH17, DFFA, VWA5B1, RPL34P27, C20orf144, PACS2, LYPD3, MKNK1, RP11-153I24.5, PPP1R27,
TTC34, LRRIQ1, ARLN, CFAP299, CTSO, NUDT7, PLEKHS1, ZNF212, SPECC1L-ADORA2A, INSYN1, ZNF576, QPCTL, SRARP, SPTLC1, ZNF540, P2RX5-TAX1BP3, DGKB, NUDT21, NUP43, FCN1, ZNF268, NIPAL1, SKINT1L, WDR59, IQANK1,
RP4-569D19.5, LIN28B, SPPL3, RPL7P23, ATP1B2, FFAR2, CORO2A, AC136289.1, IRAK1BP1, CARD19, EIF2AK2, NBEAP1, MECR, ISG20, UBE3D, MTBP, CREG2, CLVS1, SERAC1, RP11-51O6.1, HACE1, CSF3R, SLC44A5, HACD1, CYP2B6,
RGMA, NDUFA10, MED22, ZNF724, RNASEK-C17orf49, KLHL6, MARCHF9, MTMR10, MINAR2, RNF220, ALKBH6, TYW2, ZNF500, MARCKSL1P2, MRPL3, SHISA9, PDZD7, NAPG, ACTR10, LRAT, GRM6, HVCN1, TTLL7, SCIMP, SLC35B4,
KCNE3, ATP1A4, TMEM169, CYP8B1, SHANK2, PINLYP, CNTLN, RNASEK, TANGO2, RPL12P8, RDH13, DRC9, LRCH3, NME6, ZNF253, DDIAS, RPP14, ZNF876P, CENPBD2P, RGS17, MED15P9, ZC3H8, EXPH5, ADAM22, LNX2,
SLC22A11, IGF2BP3, ZBTB37, AL049794.1, SRD5A3, RNLS, CASS4, LRFN3, RP11-24B13.2, XPNPEP3, IPO5P1, WDR82, SUCLG1, RP11-777J24.1, CDH18, FBXL12, S1PR3, SCNM1, RERG, RP11-331G2.6, SRSF8, NIFKP4, ZCCHC9, WHAMM, WDPCP,
TRMT10B, FASTKD1, PAQR8, MYO18A, SAA2, ZNF66, LETM2, RP11-57C13.5, ZNF385A, RBM48, RPL12P27, RPL7P6, HELB, RP11-267J23.4, CDKL5, FOXP2, TPP2, UTP6, RND2, C5AR1, ZNF793, ZBTB8B, ZSCAN25, HSD17B1, SRGAP3
